Organism: Homo sapiens
Source: Rat Genome Database disease ontology annotations
Evidence codes: IDA direct assay; IEP expression pattern; ISO sequence orthology

Genes annotated directly (18):
- CD40LG (CD40 ligand): treatment, ISO PMID:14569091
- MMP12 (matrix metallopeptidase 12): ISO PMID:12626598; ISO PMID:20488952
- MTOR (mechanistic target of rapamycin kinase): ISO PMID:21403644
- STAT6 (signal transducer and activator of transcription 6): ISO PMID:21985369
- CCL3 (C-C motif chemokine ligand 3): IEP PMID:18846416; ISO PMID:17898087
- CD40 (CD40 molecule): ISO PMID:14569091
- JUND (JunD proto-oncogene, AP-1 transcription factor subunit): ISO PMID:18443593
- FCGR2A (Fc gamma receptor IIa): ISO PMID:16482158
- CCR5 (C-C motif chemokine receptor 5): IEP PMID:11012889
- MMP9 (matrix metallopeptidase 9): ISO PMID:16046515
- MMP3 (matrix metallopeptidase 3): ISO PMID:11095647
- ACKR1 (atypical chemokine receptor 1 (Duffy blood group)): IEP PMID:11012889
- CCL2 (C-C motif chemokine ligand 2): ISO PMID:8903512 | treatment, ISO PMID:17314328
- CSF1R (colony stimulating factor 1 receptor): treatment, ISO PMID:23408165
- TLR9 (toll like receptor 9): severity, ISO PMID:20847283
- IL1B (interleukin 1 beta): ISO PMID:19959716
- IL1RN (interleukin 1 receptor antagonist): treatment, IDA PMID:7637259
- MAGI2 (membrane associated guanylate kinase, WW and PDZ domain containing 2): ISO PMID:28539383

Disease: crescentic glomerulonephritis
A syndrome of the kidney that is characterized by a rapid loss of renal function involving severe injury to the kidneys' glomeruli, with many of the glomeruli containing characteristic glomerular crescents (crescent-shaped scars).
Identifier: DOID:13139
Synonyms: RPGN
Parent terms: is a acute proliferative glomerulonephritis; is a syndrome; is a rapidly progressive glomerulonephritis
